Transcription factor: MEF2C (myocyte enhancer factor 2C)
Organism: Homo sapiens
Source: UniBind robust binding sites
Method: ChIP-seq peaks with a well-placed motif match, within 1000 bases of a transcription start site; from most of the collection's experiments

Genes with a site, most supported first (12):
- ENSG00000288835
- ENSG00000226900
- DNAJB2 (DnaJ heat shock protein family (Hsp40) member B2)
- ACO2 (aconitase 2)
- MIR5193 (microRNA 5193)
- MEF2C (myocyte enhancer factor 2C)
- SH3TC2 (SH3 domain and tetratricopeptide repeats 2)
- MIR584 (microRNA 584)
- SH3TC2-DT (SH3TC2 divergent transcript)
- RPL26P20 (ribosomal protein L26 pseudogene 20)
- GSN (gelsolin)
- GSN-AS1 (GSN antisense RNA 1)
